24S-hydroxycholesterol 7-alpha-hydroxylase activity
Homo sapiens, Gene Ontology annotations

Catalysis of the reaction: (24S)-hydroxycholesterol + O2 + reduced [NADPH-hemoprotein reductase] = (24S)-7alpha-dihydroxycholesterol + H+ + H2O + oxidized [NADPH-hemoprotein reductase].

Identifier: GO:0033782
Parent terms: is a steroid 7-alpha-hydroxylase activity; is a oxidoreductase activity, acting on paired donors, with incorporation or reduction of molecular oxygen, reduced flavin or flavoprotein as one donor, and incorporation of one atom of oxygen
Aspect: molecular function
Evidence codes: EXP inferred from experiment; IEA electronic annotation; ISS sequence or structural similarity

Genes annotated directly (3):
- CYP39A1 (cytochrome P450 family 39 subfamily A member 1): enables, EXP PMID:25201972; IEA
- CYP7A1 (cytochrome P450 family 7 subfamily A member 1): enables, EXP PMID:11013305; IEA
- CYP7B1 (cytochrome P450 family 7 subfamily B member 1): enables, IEA; ISS
